otic sensory epithelium
Danio rerio, ZFIN single-gene phenotypes, by affected structure or process

Is an otic epithelium that is a neuroepithelium which is pseudostratified and senses sound.

Identifier: ZFA:0007070
Parent terms: is a otic epithelium
Child terms with annotated genes: immature macula (2); immature anterior macula (1); immature posterior macula (2)
Aspect: zebrafish anatomy

Genes whose perturbation gives this phenotype (3):
- wars1 (tryptophanyl-tRNA synthetase 1): (hair cell decreased amount) s356tTg + CRISPR1-wars1 + CRISPR2-wars1 + CRISPR3-wars1 + CRISPR4-wars1 ZDB-PUB-220712-12
- ush2a (Usher syndrome 2A (autosomal recessive, mild)): (stereocilium decreased length) ush2a<hzu6/hzu6> ZDB-PUB-180923-3; (stereocilium decreased amount) ush2a<hzu6/hzu6> ZDB-PUB-180923-3
- atp6v1b2a (ATPase H+ transporting V1 subunit B2a): (disorganized) atp6v1ba<oi9/oi9> ZDB-PUB-240128-1

Further genes annotated to more specific terms (2):
- sparc (secreted protein, acidic, cysteine-rich (osteonectin))
- kars1 (lysyl-tRNA synthetase 1)
